# regulation of epithelial cell migration (GO:0010632)

Organism: Drosophila melanogaster
Source: FlyEnrichr library GO Biological Process GeneRIF Predicted zscore
Set type: genes predicted for the term from their co-expression with genes already linked to it

Genes (12):
- arm (armadillo)
- Wnt5 (Wnt oncogene analog 5)
- Chro (Chromator)
- pzg (putzig)
- pod1 (pod1 coronin)
- aop (anterior open)
- Akap200 (A kinase anchor protein 200)
- Vang (Van Gogh)
- Ino80 (INO80 complex subunit)
- Lam (Lamin)
- Src42A (Src oncogene at 42A)
- XNP (XNP)
